# Phase I biotransformations non P450

Organism: Rattus norvegicus
Source: Wikipathways, Enrichment Map gene sets

Genes (7):
Pon3, Ces2j, Pon2, Lipa, Pon1, Esd, Ces5a

Identifier: WP1291
